Organism: Mus musculus (genes given as human orthologs)
Source: Harmonizome dataset Allen Brain Atlas Adult Mouse Brain Tissue Gene Expression Profiles
Set type: tissue
Association: gene-tissue associations by differential expression of gene across tissues
Measurement: gene expression by in situ hybridization

High expression (151):
MPL, FAM89A, DMBX1, SRL, ZNF726, TLCD2, RUMY1, TTPA, PHAF1, DDX4, ZSCAN5B, CXCL2, EDNRA, SLX4IP, UTS2R, WRN, DZIP3, IL2RA, CDH19, NT5C2, SLCO4C1, SLC30A1, SAMM50, ZBTB11, ARRDC5,
EXD1, PFN4, MED1, TMEM154, NEUROD4, CFAP20DC, SLC38A11, TRAF4, PAQR5, GPR183, CGAS, BNC2, SARS2, ZNF580, RBM41, TUBAL3, SRPK3, JADE3, CLDN7, CAPRIN2, CYSLTR2, MYLK4, CD83, HPGD, PDCD2L,
COMMD1, PLSCR5, RNASE1, GNAT1, IGBP1, WDR73, APOC4, MAP3K13, RNASE12, SPIN4, BLOC1S4, ATR, GKN2, TRPM1, CDC7, MMP27, ADRA2B, AIRIM, SPIC, AP1S2, SEMA3F, GPT2, PARP10, TBC1D32, OVCA2,
HP, BMP2, FAAP24, SPINK1, ALDOC, KHNYN, UQCC6, FAM180A, TCERG1, GXYLT1, SNX30, ZNF35, RAB33B, RAD9B, ZNF711, RHOH, PIGL, ASCC3, TRIM21, ZNF627, MAP7D3, CCDC17, MOS, NEK3, ST3GAL6,
MSC, GTPBP8, CKMT2, PAWR, TRMT13, DSG4, ANGPTL3, SMIM3, EPHB1, UNC45B, PCDHGA2, QRFPR, GPR20, GRPEL2, COXFA4L3, CEL, TXNDC8, CCL1, GRAMD2A, CLEC6A, OPALIN, LYPD6B, OR1M1, TACC3, NBAS,
TAB1, RPE65, SCGB3A2, RAB34, COL4A6, ANGPTL4, PROS1, RIBC1, TTN, MYO3B, POFUT1, ATP2C1, MAD2L1BP, NPAS1, UCHL3, VWA5B2, LRRC43, PCDHB16, NID2, DNAI2, FFAR3, MYL9, IL33, C11orf86, CSF2RA,
NID1

Low expression (166):
SULT1C2, DAZ2, PRKAB1, RPL7L1, HARS2, LVRN, STK3, ACOT9, MYH3, CASQ1, SLC35D2, SERPINB2, WEE2, GALNT7, PHF21B, HBP1, SLC39A2, LRRC71, KATNBL1, AAR2, OAS2, POLI, DPYD, IL6, C1orf74,
CCDC122, FARS2, UNC119B, OR7C1, SLC35F4, STKLD1, THNSL2, NHEJ1, KLHL15, PON3, ZNF672, GALNT4, NPY2R, PADI1, ADM, TNS4, E2F7, INHBE, OR1S1, RBM44, BPIFA2, NDP, DNAJC16, NEURL1B, SLC25A31,
TMEM9B, ANXA7, KCNK4, ZNF208, CHIT1, CD28, MRPS11, RBIS, PCDHA2, SPATA31G1, SLC17A2, TPH1, TNFRSF11B, LCLAT1, PCIF1, ALPK2, ZBTB22, MORN3, ACSL4, CAMK1G, CTBS, GJA8, NUF2, PGLYRP3, KNG1,
UFSP1, RABGAP1L, ARHGEF5, MAGEB1, TOR1A, ROR1, BMP1, FOXS1, ACVR1C, UMOD, PWP1, ALX3, PIBF1, ARHGAP10, NAALAD2, RNF224, DIO3, TMEM144, EQTN, SLC17A4, CNTD1, PARP4, P2RY6, ADAMTS15, USP16,
ANTXRL, ELF4, SLC30A4, CDCA3, CHST4, MFRP, MMRN1, NSMCE1, SLC16A10, OSR2, CFD, ELL2, PCDHA13, LARS2, TSSK4, RBMX2, MORN5, NXPH2, SRMS, DDIAS, ARTN, PGAP3, ASF1B, TMEM132C, MCM4,
TM7SF2, ZHX3, CD207, MCTS1, AQP1, COQ8B, HTR3A, RNF20, SLC68A1, DCPH1, MID1, ABHD2, SGO1, YAP1, LEO1, OTOR, CCDC185, FILIP1, TDRD3, TMTC1, B3GNT3, TMEM247, RETREG1, TRPM5, UBXN2B,
SNTA1, SETDB2, ALPG, LARP1, ASIC5, YBX1, FOXK1, HUNK, DERL3, ERN1, BLVRB, CNEP1R1, DPPA2, HPSE2, KCNMB4, TYW5

Set: lateral part of alar m1
